Organism: Gallus gallus
Source: Gene Ontology annotations
Aspect: molecular function
Evidence codes: IEA electronic annotation

Genes annotated directly: enables, IEA (5):
- FURIN (furin, paired basic amino acid cleaving enzyme)
- SEC11A
- PMPCB
- A0A8V0XF68
- SEC11C

GO term: signal peptidase activity
An endopeptidase that cleaves a hydrophobic, N-terminal signal or leader sequences from mitochondrial, secreted and periplasmic proteins.
Identifier: GO:0009003
Parent terms: is a endopeptidase activity
